Organism: Homo sapiens
Source: Gene Ontology annotations
Aspect: molecular function
Evidence codes: EXP inferred from experiment; IDA direct assay; IEA electronic annotation; IMP mutant phenotype

Genes annotated directly (1):
- D2HGDH: enables, EXP PMID:15070399; IDA PMID:15070399; EXP PMID:15609246; EXP PMID:16037974; 3 more

Further genes annotated to more specific terms (1):
PHGDH

GO term: (R)-2-hydroxyglutarate dehydrogenase activity
Catalysis of the reaction: (R)-2-hydroxyglutarate + acceptor = 2-oxoglutarate + reduced acceptor.
Identifier: GO:0051990
Synonyms: D-2-hydroxyglutarate dehydrogenase activity
Parent terms: is a oxidoreductase activity, acting on CH-OH group of donors
Child terms with annotated genes: (R)-2-hydroxyglutarate (NAD+) dehydrogenase activity (1)
